Organism: Canis lupus familiaris
Source: Gene Ontology annotations
Aspect: biological process
Further genes annotated only to more specific terms: 302
Evidence codes: IBA biological aspect of ancestor; IEA electronic annotation; ISS sequence or structural similarity

Genes annotated directly (9):
- ADGRE2 (adhesion G protein-coupled receptor E2): involved in, ISS
- ARHGAP35 (Rho GTPase activating protein 35): involved in, ISS; IEA
- ASAP3 (ArfGAP with SH3 domain, ankyrin repeat and PH domain 3): involved in, IEA; IBA
- DOCK5 (dedicator of cytokinesis 5): involved in, IEA; IBA
- PDPN (podoplanin): involved in, IEA; ISS; IBA
- PODXL (podocalyxin like): involved in, IEA; IBA; ISS
- PTEN (phosphatase and tensin homolog): involved in, ISS
- RAB1A (RAB1A, member RAS oncogene family): involved in, IEA; ISS
- RHOA (ras homolog family member A): involved in, ISS; IBA

Genes annotated directly: involved in, IBA; IEA (86):
WWC1, LOC102154778, LOC119868748, MRPL17, TGFBR3, GPC3, LOC489647, CTNNA3, PIK3C2A, LAMB2, APC2, CDH10, FMNL3, GPC4, A0A8I3NGQ0, MST1R, CDH26, KIT, NEDD9, SYDE1, NDEL1, PIK3C2G, APC, CDH9, DOCK1,
SYDE2, ITGB6, PIK3CB, CDH22, PIK3CD, CORO1A, GPC5, FMNL1, CDH7, CDH18, GPC2, LAMB4, NCK1, VAV2, CDH1, ITGB8, MNMIP1, DOCK2, WWC3, ITGB1, HCLS1, GPC1, CDH19, ARPC5, NCKAP1,
NTN4, CDH5, LAMB3, GPC6, CD248, CARMIL1, FMNL2, PIK3CG, CDH2, CDH24, PIK3C2B, CDH12, PDGFRA, ITGB5, PRICKLE1, MERTK, FSCN3, NCK2, JAM3, FSCN2, CDH20, ITGBL1, ITGB3, CD2AP, CDH11,
FLT1, CTTN, CDH8, CDH23, CDHR1, VAV1, CDH4, CD151, CDH13, CRKL, FSCN1

Genes annotated directly: involved in, IEA (90):
- EFS (embryonal Fyn-associated substrate)
- HBEGF (heparin binding EGF like growth factor)
- SACK1D (scaffolding CK1 anchoring protein D)
- SH3KBP1 (SH3 domain containing kinase binding protein 1)
- ITGAV (integrin subunit alpha V)
- ADAMTS12 (ADAM metallopeptidase with thrombospondin type 1 motif 12)
- IL12B (interleukin 12B)
- NANOS1 (nanos C2HC-type zinc finger 1)
- CDH16 (cadherin 16)
- KDR (kinase insert domain receptor)
- EPHA2 (EPH receptor A2)
- CXCL17 (C-X-C motif chemokine ligand 17)
- ITGB2 (integrin subunit beta 2)
- THBS1 (thrombospondin 1)
- MDK (midkine)
- TGFB2 (transforming growth factor beta 2)
- VTN (vitronectin)
- CARMIL3 (capping protein regulator and myosin 1 linker 3)
- KCTD13 (potassium channel tetramerization domain containing 13)
- CCL19 (C-C motif chemokine ligand 19)
- FAT3 (FAT atypical cadherin 3)
- PTK7 (protein tyrosine kinase 7 (inactive))
- EPHB3 (EPH receptor B3)
- A0A8I3P4P5
- PPP1R9B (protein phosphatase 1 regulatory subunit 9B)
- EMILIN1 (elastin microfibril interfacer 1)
- AXL (AXL receptor tyrosine kinase)
- GAS6 (growth arrest specific 6)
- PIK3CA (phosphatidylinositol-4,5-bisphosphate 3-kinase catalytic subunit alpha)
- NDE1 (nudE neurodevelopment protein 1)
- TNFAIP3 (TNF alpha induced protein 3)
- CUL5 (cullin 5)
- ITGB1BP1 (integrin subunit beta 1 binding protein 1)
- ATN1 (atrophin 1)
- ZRANB1 (zinc finger RANBP2-type containing 1)
- CORO6 (coronin 6)
- MISP (mitotic spindle positioning)
- CDC42BPB (CDC42 binding protein kinase beta)
- LAMC1 (laminin subunit gamma 1)
- PLCG1 (phospholipase C gamma 1)
- SPDL1 (spindle apparatus coiled-coil protein 1)
- ERBB4 (erb-b2 receptor tyrosine kinase 4)
- TYRO3 (TYRO3 protein tyrosine kinase)
- SDC1 (syndecan 1)
- ITGB7 (integrin subunit beta 7)
- SDC4 (syndecan 4)
- CDH17 (cadherin 17)
- CD63 (CD63 molecule)
- CASS4 (Cas scaffold protein family member 4)
- OR51E2 (olfactory receptor family 51 subfamily E member 2)
- MMP9 (matrix metallopeptidase 9)
- WWC2 (WW and C2 domain containing 2)
- CDHR5 (cadherin related family member 5)
- VAV3 (vav guanine nucleotide exchange factor 3)
- IQGAP1 (IQ motif containing GTPase activating protein 1)
- PHLDB2 (pleckstrin homology like domain family B member 2)
- PTPRF (protein tyrosine phosphatase receptor type F)
- PDPK1 (3-phosphoinositide dependent protein kinase 1)
- PDGFRB (platelet derived growth factor receptor beta)
- CXCR4 (C-X-C motif chemokine receptor 4)
- CDH6 (cadherin 6)
- CCDC88A (coiled-coil domain containing 88A)
- CARMIL2 (capping protein regulator and myosin 1 linker 2)
- NCKAP1L (NCK associated protein 1 like)
- MMP2 (matrix metallopeptidase 2)
- LAMB1 (laminin subunit beta 1)
- NFATC2 (nuclear factor of activated T cells 2)
- NARS1 (asparaginyl-tRNA synthetase 1)
- CDH3 (cadherin 3)
- LIMA1 (LIM domain and actin binding 1)
- OCIAD2 (OCIA domain containing 2)
- CEP85 (centrosomal protein 85)
- SIX2 (SIX homeobox 2)
- TMEM18 (transmembrane protein 18)
- CORO1B (coronin 1B)
- TMIGD1 (transmembrane and immunoglobulin domain containing 1)
- SDC3 (syndecan 3)
- S1PR1 (sphingosine-1-phosphate receptor 1)
- CTNNA2 (catenin alpha 2)
- CCL20 (C-C motif chemokine ligand 20)
- ADGRG1 (adhesion G protein-coupled receptor G1)
- DEPDC1B (DEP domain containing 1B)
- CDH15 (cadherin 15)
- ITGB4 (integrin subunit beta 4)
- SH3BP1 (SH3 domain binding protein 1)
- IL12A (interleukin 12A)
- FAT4 (FAT atypical cadherin 4)
- BCAR1 (BCAR1 scaffold protein, Cas family member)
- CORO1C (coronin 1C)
- CTNNA1 (catenin alpha 1)

Genes annotated directly: involved in, IBA (9):
- A0A8I3N4J8
- A0A8I3PNN9
- A0A8I3S634
- ARPC5L (actin related protein 2/3 complex subunit 5 like)
- CSF1R (colony stimulating factor 1 receptor)
- DCHS2 (dachsous cadherin-related 2)
- FLT4 (fms related receptor tyrosine kinase 4)
- RHOC (ras homolog family member C)
- RHOD (ras homolog family member D)

GO term: cell migration
The controlled self-propelled movement of a cell from one site to a destination guided by molecular cues.
Identifier: GO:0016477
Parent terms: is a cell motility
Child terms with annotated genes: ameboidal-type cell migration (56); neuron migration (37); substrate-dependent cell migration (6); glial cell migration (9); muscle cell migration (12); cell migration in hindbrain (5); hypothalamus cell migration (5); forebrain cell migration (14); cell migration involved in vasculogenesis (1); hematopoietic stem cell migration (4); endothelial cell migration (34); wound healing, spreading of cells (12); leukocyte migration (116); cell chemotaxis (129); cell migration involved in heart development (8); neuroblast migration (1); lymphoid lineage cell migration (2); skeletal muscle satellite cell migration (1); anterior visceral endoderm cell migration (1)
